Organism: Mus musculus
Source: DIANA-TarBase v9

Targets supported by HITS-CLIP (27):
Bet1l, Brwd3, E2f8, Etaa1, Ezh2, Galnt1, Gosr2, H2bc11, Hspa4, Ints7, Leprotl1, Mtfr1, Mxd1, Nrf1, Pcnx4, Ptpn23, Rdh11, Rxrb, Slc30a7, Soat1, Sptbn1, Tnpo1, Top2a, Trmt10a, Ttll4,
Usp34, Ywhab

microRNA: mmu-miR-592-5p
